# uroporphyrinogen decarboxylase activity

Organism: Gallus gallus
Source: Gene Ontology annotations
Aspect: molecular function
Evidence codes: IBA biological aspect of ancestor; IEA electronic annotation

Catalysis of the reaction: uroporphyrinogen-III = coproporphyrinogen + 4 CO2.

Genes annotated directly (1):
- UROD (uroporphyrinogen decarboxylase): enables, IEA; IBA

Identifier: GO:0004853
Parent terms: is a carboxy-lyase activity
